abdominal 6 lateral monoscolopidial chordotonal organ lch1
Drosophila melanogaster, FlyBase phenotype annotations (phenotypic class, or the anatomical structure affected)

Any abdominal lateral monoscolopidial chordotonal organ lch1 (FBbt:00002823) that is part of some abdominal segment 6 (FBbt:00000027).

Identifier: FBbt:00002829
Parent terms: is a abdominal lateral monoscolopidial chordotonal organ lch1; part of larval abdominal segment 6

Genes whose perturbation gives this phenotype (2):
- lola (longitudinals lacking): lola<5D2> PMID:8050351; lola<2B13> PMID:8050351
- Nrg (Neuroglian): Nrg<l10> (heat sensitive) PMID:9058324
